# ZNF665 (zinc finger protein 665)

Organism: Homo sapiens
Source: ChEA3 tissue library, muscle
Content: genes co-expressed with the factor in samples of this tissue

Co-expressed genes (300):
TSLIG3C, NANOG, CYP4F8, TSPAN10, MRPS17P1, ZBTB8B, NPFFR1, RP5-1000K24.2, ZNF347, ZNF506, DISP2, MORN3, LINC02898, ZNF101, CA5A, DNAAF1, RP11-586D19.1, SPN, FAM227A, ZNF713, FAM221A, CFAP97D1, KIR3DX1, CCR4, PPP5D1P,
LRRC74B, LRRC57, C2orf81, NWD1, LY9, LYPD5, ZNF430, ZNF429, CFAP221, SLC35E3, UGT1A1, MPLKIP, PLPP2, HAMP, SACK1F, BCAS4, SLC27A5, CRYBB2P1, HTRA4, ZNF674, RP11-111M22.2, WHAMMP3, KIF6, RP11-47I22.4, EYS,
RILPL2, SEC14L6, ACBD7, RP11-402K9.1, ZKSCAN3, CAPS, CRX, ZNF483, HINFP, DDX25, RP11-307A17.2, RP11-153I24.5, ZNF225, SLFN12L, HTN3, NIBAN3, GLIPR1L2, NEK5, IDO2, AC073065.3, GYG2P1, GPALPP1, SHC4, CTB-134H23.3, SCART1,
CCDC30, SPIRE2, ZNF675, SH2D3A, HELB, ZNF382, ZNF788P, ADGRF1, HERC2P8, HERC2P5, SSTR2, STRC, SLC28A2, NME7, KLRK1, C4orf36, OR7D2, ZNF793, EPPIN, NLRP12, CDKL5, MOGAT3, MCF2L2, SPIB, ZNF726,
RASEF, SPP2, ZNF26, TCAF2, ZBTB8A, ALG11, GFI1B, FRRS1L, KLRD1, ATP9B, SCLY, RP11-10O17.1, CTCFL, ZNF716, C12orf76, ZNF891, CTC-281F24.3, TMEM192, TMPRSS11BNL, C15orf40, XKR9, HSD17B2, SPATA6L, C2orf92, RP11-153M7.3,
OR7E94P, MTRFR, ODF2L, DNAH7, HCAR1, PAAF1, GNRHR2, FSIP2, SFT2D2, GALR1, ASB3, MTO1, AC110926.4, AP005901.1, GSG1, WDPCP, SULT1B1, ZNF200, PEX26, DRAXIN, ANXA13, ZNF493, OLA1P3, SYCP1, ADAMTSL3,
HYKK, PARP15, PCDHA4, MTCO1P25, ZNF519, FAM228B, EFCAB11, VWA5B1, ITK, ZNF765, KIAA1328, TMEM212, GSTO2, PDE6A, FAAP24, KCNV1, ADH4, FRK, TCTN1, CTRC, MS4A10, CCDC122, ZNF670-ZNF695, ORC4, NOPCHAP1,
RPAP2, BORCS8, MEIOC, CCDC90B, SLC6A20, KIAA2012, CFAP74, LCLAT1, CYP3A5, ZNF826P, SLC44A3-AS1, GFOD2, NOX5, CLN3, RP11-169L17.3, RAD51D, CHST12, C12orf60, KYNU, RP5-1063M23.3, C4BPB, CNR2, CFAP54, CCDC125, KPNA5,
SLC9A4, ZNF562, ALPK1, AC008072.1, SFXN2, ZC3H12D, CYB5R5, INTU, FAM241A, SIGLEC10, SLC19A4P, ANKS4B, ANKRD36BP2, CLN5, RP11-749H20.3, SCIN, FCRL2, HTN1, CFAP69, ZNF766, EFCAB3, SLC26A8, ZNF490, FTO, RP11-192H23.4,
CYP1A2, TRIM73, RP11-286N22.8, TRAPPC2, TOGARAM2, ZDHHC15, IKZF3, AP002962.1, RP11-526A4.1, WDR31, SLC14A2, SLC4A8, GOSR1, ARHGAP15, IL12RB1, ZNF829, PABIR3, TCF23, XRCC2, INO80C, MARVELD3, TEX9, ZSCAN30, MOBP, RP11-124L9.2,
SPEF2, CREG2, RP11-455G16.1, CHST6, MIPOL1, CCDC198, GPR82, ZNF8, RP11-15G8.1, ASTN2, CA5B, MORC4, AL023806.1, KCNG4, KCNMB1, ZNF471, CATSPERG, HLA-DQA1, MYT1L, EFCAB6, BLOC1S6, CACNA1A, LDHAL6CP, RDH16, AC156455.2,
PDE12, RP11-74M13.4, CATSPER2, RP11-536C10.3, RP11-226E21.4, MGAT4C, EFHC1, TMEM45A, RPS6KA5, SPC25, SAG, TBC1D8B, CCDC144CP, RP11-809N15.3, ZC3H11D, ZNF791, PLEKHD1, CCDC158, DZANK1, UNC80, ZNF527, CEP43, NCMAP, CYP27C1, POU2AF1
